Organism: Homo sapiens
Source: Harmonizome
Protein-protein interactions from low-throughput or high-throughput studies aggregated by Pathway Commons from the following databases: Reactome, NCI Pathways, PhosphoSite, HumanCyc, HPRD, PANTHER, DIP, BioGRID, IntAct, BIND, Transfac, MiRTarBase, Drugbank, Recon X, Comparative Toxicogenomics Database, and KEGG

EDIL3, PSMB5, SIRT1, SMURF1, TGFBR1 (CDKL1; cyclin-dependent kinase-like 1 (CDC2-related kinase). This gene product is a member of a large family of CDC2-related serine/threonine protein kinases. It accumulates primarily in the nucleus. Two transcript variants encoding different isoforms have been found for this gene. [provided by RefSeq, Aug 2013] (NCBI Entrez Gene Database, 8814))
ELAVL1, UBC (ZNF528; zinc finger protein 528.  (NCBI Entrez Gene Database, 84436))
ELAVL1, UBC (DHRS3; dehydrogenase/reductase (SDR family) member 3. Short-chain dehydrogenases/reductases (SDRs), such as DHRS3, catalyze the oxidation/reduction of a wide range of substrates, including retinoids and steroids (Haeseleer and Palczewski, 2000 [PubMed 10800688]).[supplied by OMIM, Jun 2009] (NCBI Entrez Gene Database, 9249))
FBXO6, ONECUT1, UBC (IGSF3; immunoglobulin superfamily, member 3.  (NCBI Entrez Gene Database, 3321))
ELAVL1 (TMEM52B; transmembrane protein 52B.  (NCBI Entrez Gene Database, 120939))
UBC (APOL6; apolipoprotein L, 6. This gene is a member of the apolipoprotein L gene family. The encoded protein is found in the cytoplasm, where it may affect the movement of lipids or allow the binding of lipids to organelles. [provided by RefSeq, Jul 2008] (NCBI Entrez Gene Database, 80830))
HNF4A, PLA2G4A (C17orf59; chromosome 17 open reading frame 59.  (NCBI Entrez Gene Database, 54785))
NAA38, PRKCA, UBC (RSC1A1; regulatory solute carrier protein, family 1, member 1.  (NCBI Entrez Gene Database, 6248))
LBR, SRPK1 (PRM1; protamine 1.  (NCBI Entrez Gene Database, 5619))
CCKBR, CP, CPE, MEP1B, MME, TF (GAST; gastrin. Gastrin is a hormone whose main function is to stimulate secretion of hydrochloric acid by the gastric mucosa, which results in gastrin formation inhibition. This hormone also acts as a mitogenic factor for gastrointestinal epithelial cells. Gastrin has two biologically active peptide forms, G34 and G17. [provided by RefSeq, Jul 2008] (NCBI Entrez Gene Database, 2520))
BCL6, HDAC1, NRF1, RBPJ, SIN3A (BCL6B; B-cell CLL/lymphoma 6, member B.  (NCBI Entrez Gene Database, 255877))
CDC37, HSP90AA1, HSP90AB1, PSMD2 (PSKH2; protein serine kinase H2.  (NCBI Entrez Gene Database, 85481))
HSPA9 (DNLZ; DNL-type zinc finger.  (NCBI Entrez Gene Database, 728489))
ELAVL1, HECW2, PSMA7, SH3KBP1, SUMO2 (SAMD1; sterile alpha motif domain containing 1.  (NCBI Entrez Gene Database, 90378))
GOT1, PAXIP1, PPP1CC, VKORC1 (TMEM120A; transmembrane protein 120A.  (NCBI Entrez Gene Database, 83862))
ADRM1, CCL28, DVL2 (DDI1; DNA-damage inducible 1 homolog 1 (S. cerevisiae).  (NCBI Entrez Gene Database, 414301))
ELAVL1, UBC (VSIG10; V-set and immunoglobulin domain containing 10.  (NCBI Entrez Gene Database, 54621))
GRB2, PTPN11, SOCS3, TRAF4 (SIGLEC7; sialic acid binding Ig-like lectin 7.  (NCBI Entrez Gene Database, 27036))
PIK3R1, SRC, SULT2B1 (ALS2CR12; amyotrophic lateral sclerosis 2 (juvenile) chromosome region, candidate 12.  (NCBI Entrez Gene Database, 130540))
APP, MAPK1, MAPK15, MAPK3, MAPK6, MAPK7 (SPIC; Spi-C transcription factor (Spi-1/PU.1 related).  (NCBI Entrez Gene Database, 121599))
UBC (MXRA8; matrix-remodelling associated 8.  (NCBI Entrez Gene Database, 54587))
SUMO1, UBC (NEK10; NIMA-related kinase 10.  (NCBI Entrez Gene Database, 152110))
BIN1, POT1, TERF1, TINF2, UBC (BIN2; bridging integrator 2.  (NCBI Entrez Gene Database, 51411))
UBC (UNCX; UNC homeobox.  (NCBI Entrez Gene Database, 340260))
EIF4G3, HSP90AA1, HSP90AB1 (PNCK; pregnancy up-regulated nonubiquitous CaM kinase. PNCK is a member of the calcium/calmodulin-dependent protein kinase family of protein serine/threonine kinases (see CAMK1; MIM 604998) (Gardner et al., 2000 [PubMed 10673339]).[supplied by OMIM, Mar 2008] (NCBI Entrez Gene Database, 139728))
CACNA1A, CCNDBP1, CHD7, MRPL12, PSMD14, SMAD2 (OLIG1; oligodendrocyte transcription factor 1.  (NCBI Entrez Gene Database, 116448))
UBC (ZNF728; zinc finger protein 728.  (NCBI Entrez Gene Database, 388523))
PAN2, RELB (MT1M; metallothionein 1M. This gene encodes a member of the metallothionein superfamily, type 1 family. Metallothioneins have a high content of cysteine residues that bind various heavy metals. These genes are transcriptionally regulated by both heavy metals and glucocorticoids. [provided by RefSeq, Oct 2011] (NCBI Entrez Gene Database, 4499))
NMU (NMUR2; neuromedin U receptor 2. This gene encodes a protein from the G-protein coupled receptor 1 family. This protein is a receptor for neuromedin U, which is a neuropeptide that is widely distributed in the gut and central nervous system. This receptor plays an important role in the regulation of food intake and body weight. [provided by RefSeq, Jul 2008] (NCBI Entrez Gene Database, 56923))
LMO3, SIRT1, TCF3 (NHLH2; nescient helix loop helix 2.  (NCBI Entrez Gene Database, 4808))

Collection: Pathway Commons Protein-Protein Interactions
